hsa-mir-31
Mus musculus, miRecords validated targets

Validated targets (1):
- Lats2 (large tumor suppressor 2): PMID 20237410
